BDNF-AS (BDNF antisense RNA)
Homo sapiens, LncTarD

Positively regulated targets (2):
- CASP3 (caspase 3): Osteosarcoma, cell proliferation(-);apoptosis process(+); PMID 30352834
- TP53 (tumor protein p53): Glioblastoma, interact with protein, cell proliferation(+); PMID 31939089

Negatively regulated targets (6):
- BDNF (brain derived neurotrophic factor): Cervical cancer, tumor-suppressive function(+); Retinoblastoma, cell cycle(-); PMID 29572178, 28131827
- Caspase3: Osteosarcoma, cell proliferation(-);apoptosis process(+); PMID 30352834
- CCNE1 (cyclin E1): Retinoblastoma, cell cycle(-); PMID 28131827
- CDC42 (cell division cycle 42): Retinoblastoma, cell cycle(-); PMID 28131827
- GSK-3beta: Colorectal cancer, epigenetic regulation, cell proliferation(-);cell migration(-);cell invasion(-); PMID 31062382
- RAX2 (retina and anterior neural fold homeobox 2): Glioblastoma, cancer progression(-);cell proliferation(-);cell migration(-);cell invasion(-); PMID 32015336
